iminoglycinuria
Rattus norvegicus, Rat Genome Database disease ontology annotations

A renal tubular transport disease characterized by impaired renal tube reabsorption of proline, hydroxyproline and glycine and elevated urine levels of the imino acids and glycine that has material basis in homozygous mutation in SLC36A2 on chromosome 5q33.1 combined with either heterozygous mutation in SLC6A20 gene on chromosome 3p21.31 or homozygous mutation in SLC6A19 on chromosome 5p15.33.

Identifier: DOID:0112265
Parent terms: is a digenic disease; is a renal tubular transport disease
Evidence codes: ISO sequence orthology

Genes annotated directly (3):
- Slc6a19 (solute carrier family 6 member 19): ISO from ClinVar PMID:25741868
- Slc36a2 (solute carrier family 36 member 2): ISO from CTD; ISO from OMIM; ISO from ClinVar PMID:25741868
- Slc6a20a (solute carrier family 6 member 20a): ISO from CTD PMID:21572414; ISO from ClinVar PMID:25741868
